# SC-17748 (CHEK2)

Organism: Homo sapiens
Source: Harmonizome dataset NURSA Protein Complexes
Set type: protein complex
Association: protein-protein complex associations by identification of protein in complex recovered using IP-MS
Measurement: protein complex by immuno-precipitation followed by mass spectrometry

Genes (78):
EEF1G UACA HSPA8 MAPK8IP3 GABBR2 GTF2I VIM TUBA3E NAIF1 PRDX1 HSPA6 HNRNPK LARS1 HK1 HSP90AA1 EEF1A1 CCT3 HSPA1B RRBP1 MAGOHB TOP2A ACTG2 TUBB AIMP1 IARS1
CCT2 TUBB4B GLG1 EPRS1 PPP2R3B CCT8 TUBA1C TRIM43 EEF1D MKRN1 TUBB6 CSTA RUVBL2 DAAM1 SURF6 DNAH5 SDE2 RAB1A DSG1 PHACTR4 CPD HNRNPU XRCC6 RAB33B HRNR
SLC2A4RG HSPA2 EEF1A2 EYS UNK ZMYM5 DDB1 FLACC1 SYCP1 ACTG1 VCP SLC66A1 DCD PITPNM3 HSPA5 EIF4A2 RPL12 SPAG9 HSP90AB1 PTBP1 GTPBP2 UBQLN4 MMAA TUBB2A NSD2
HSPB1 DDX17 DARS1
